RO4509201-000
Homo sapiens, Probes & Drugs

Targets (14):
- AAK1 (AP2 associated kinase 1): inhibitor; biochemical pActivity 5.79
- CLK1 (CDC like kinase 1): inhibitor; biochemical pActivity 6.56
- CLK4 (CDC like kinase 4): inhibitor; biochemical pActivity 6.82
- CSNK2A1 (casein kinase 2 alpha 1): inhibitor; biochemical pActivity 6.88
- CSNK2A2 (casein kinase 2 alpha 2): inhibitor; biochemical pActivity 6.99
- CSNK2A3 (casein kinase 2 alpha 3): inhibitor; biochemical pActivity 6.88
- DCTPP1 (dCTP pyrophosphatase 1): inhibitor; biochemical pActivity 5.8
- DYRK1A (dual specificity tyrosine phosphorylation regulated kinase 1A): inhibitor; biochemical pActivity 6.02
- FECH (ferrochelatase): inhibitor; biochemical pActivity 5.68
- FLT3 (fms related receptor tyrosine kinase 3): inhibitor; biochemical pActivity 5.97
- JAK2 (Janus kinase 2): inhibitor; biochemical pActivity 6.13
- PIK3CA (phosphatidylinositol-4,5-bisphosphate 3-kinase catalytic subunit alpha): inhibitor; biochemical pActivity 6.56
- PIK3CG (phosphatidylinositol-4,5-bisphosphate 3-kinase catalytic subunit gamma): inhibitor; biochemical pActivity 5.86
- PIM2 (Pim-2 proto-oncogene, serine/threonine kinase): inhibitor; biochemical pActivity 5.74
